Organism: Rattus norvegicus
Source: miEAA, miRWalk GO mature

microRNAs (1):
rno-miR-1-3p

microRNA set: GO0000977 rna polymerase ii regulatory region sequence specific dna binding
